# DACH2 (dachshund family transcription factor 2)

Organism: Homo sapiens
Source: ChEA3 tissue library, lung
Content: genes co-expressed with the factor in samples of this tissue

Co-expressed genes (300):
RBP3, INSM2, CROCCP1, UBTFL1, BTF3P14, ITIH6, RP11-613E4.5, ABCD1P2, FABP3P2, VN2R3P, MARK2P13, FMO10P, P2RY10BP, AMER2, CICP13, OR2AP1, ZNF646P1, B3GALNT2P1, SAGE3P, TRIM60P15, C16orf78, IQCF4P, KLK15, PDHA2, FOLH1B,
RP11-534I8.1, GUCY2F, RPSAP34, RP11-501H19.2, UQCRC2P1, LIPT1P1, MAPRE1P3, OR7E160P, AC090954.5, OR6C3, OR5T3, GLUD1P9, HIRAP1, OR51L1, RP11-342M1.6, RP11-366M4.19, C11orf40, OR2T6, USP17L27, USP17L28, USP17L29, USP17L30, AP000403.3, ABCB10P3, RP11-399F4.1,
RP11-402P6.2, DNAJB8, LYPLA1P1, MTND1P28, PCNAP1, AC005255.6, RP11-179G8.1, RP11-959I15.1, PIGPP4, KCTD9P6, SSX8P, KRT125P, RPSAP68, CKS1BP5, RP11-534P19.1, USP17L24, USP17L25, USP17L26, RP11-344N17.11, C1QL1P1, SNX18P5, RP11-182E14.1, RP11-88L20.1, RP11-768G3.1, NDUFS5P4,
KRTAP25-1, AC136352.1, DUX4L33, RP11-282M24.1, RP11-16P20.2, OPN1MW3, RP11-59D5__B.3, RP11-560G2.2, RP11-344N17.9, RP11-626K17.5, MTND3P13, RP11-168P6.2, RP11-382M14.1, FATE1, MAGEE2, RP11-314A15.3, SLC22A12, CTD-2613O8.1, LONRF2P2, OR11H2, RP11-309P22.1, RP4-591B8.3, DUX4L34, PCBP2P3, FTHL17,
RPL32P35, ABHD17AP9, OR6B3, IMPG2, RP11-126O22.9, SLC20A1P3, DCT, RP11-468N14.5, MIOXP1, RP3-431A14.4, PRR35, OR52N3P, FAM24A, FAM8A6P, GFRA4, HSD3BP2, HNRNPA1P9, SPATA31A6, RP11-104H15.12, MED15P8, USP17L4, POM121L3P, CADPS, CCDC144NL, OR10G6,
TLX2, TMEM174, ACTL9, OR4K15, GOLGA8EP, IFNA16, MAPK6P4, AC018880.1, ZNF541, GUCY2GP, OR8K4P, SLC34A1, RP11-1042B17.2, KYNUP2, CEACAMP1, SPATA31F2P, CH17-184J24.1, PSG3, CTD-2014B16.1, OR5B19P, OR4F7P, CST9, PPIAP17, SBF1P1, OR2F2,
GARIN3, MRPS15P1, TRIM64DP, AC018892.9, RP11-365D23.4, FNDC7, BRS3, PRAMEF15, PLPPR5, NEUROG1, MARVELD2, PATE1, THEMIS3P, VN1R36P, OR2AG1, RPL35P6, RP11-433P17.1, PSKH2, VWC2L, RP11-380I10.3, OR5B3, RNF152P1, WIZP1, PHOX2B, RP11-288D15.1,
SPANXN2, RP11-589N15.1, RP5-998G20.1, SUPT20HL2, PDC, OR14C36, MTND4P27, NUTF2P7, SV2B, RALYL, CT47B1, RPL5P27, MYH6, RP11-445P17.5, FKBP4P1, ZNF114P1, NPS, TUBB4BP5, RP11-390F10.3, OR10G4, FAM90A18, FAM90A19, WBP1LP11, USP49, ARL2BPP8,
CTC-499B15.1, RP11-326A19.2, AC092638.1, PRAMEF34P, RAD54L2, MTND1P24, GRAMD4P8, ATOH7, SPO11, OR13A1, RP11-101E19.8, RP11-372K20.1, FTLP13, BPIFB6, OR4L1, ADCY10, RP11-684B2.5, OR51I2, RP11-334E6.4, PABPC1P8, DSPP, KRT8P26, PCNPP2, RP11-192B18.1, OR6C1,
CLVS2, CH507-254M2.5, PRAMEF22, KCNH5, RP13-147D17.1, RP11-529A4.15, DBIL5P2, RPL19P18, FEM1AP2, NXPE2P1, SPATA31D5P, ASS1P11, SPRR2B, CICP20, FAM166AP6, RP11-667M19.5, EI24P3, CNTN2, GAS2L1P1, RP11-955H22.4, MAGEB1, OR2T12, OR4C15, RPL7P22, LA16C-60G3.6,
HMGN1P2, RP11-104C4.2, CICP5, OTOG, PRLHR, SCN2A, RP4-669B10.6, NPAP1P6, TMEM89, RP11-746P2.6, RP11-325M4.2, GSX1, KRTAP8-3P, OR5BM1P, CTD-2533G20.1, ZNF479, RP11-249L12.1, EPHA8, OR3D1P, REXO1L3P, SNX18P4, CSRNP3, ZSWIM2, KRT18P54, RP13-539F13.2,
NODAL, TMPRSS11GP, NEFM, OR7G2, MTND5P35, AQP12B, AVPR1B, RP11-548K12.5, TRIM49B, XXBAC-BPG111L9.8, HDGFL1, NLRP2B, SLC25A6P5, RP11-536C10.21, TFDP3, DEFB132, RP11-380D15.2, RP11-696L21.2, ELOA3DP, RPL9P15, PSG7, RP11-160C18.2, DUX4L28, OR8A2P, CNTN5
